# positive regulation of eosinophil migration

Organism: Homo sapiens
Source: Gene Ontology annotations
Aspect: biological process
Evidence codes: ISS sequence or structural similarity

Any process that activates or increases the frequency, rate or extent of eosinophil migration.

Genes annotated directly (1):
- ADAM8 (ADAM metallopeptidase domain 8): involved in, ISS

Further genes annotated to more specific terms (1):
- DAPK2 (death associated protein kinase 2)

Identifier: GO:2000418
Parent terms: is a positive regulation of leukocyte migration; is a regulation of eosinophil migration
Regulates: positively regulates eosinophil migration
Child terms with annotated genes: positive regulation of eosinophil chemotaxis (1)
